Organism: Mus musculus
Source: Enrichr library MGI Mammalian Phenotype 2017
Set type: genes associated with a phenotype

Genes (26):
- Aire (autoimmune regulator)
- Btk (Bruton agammaglobulinemia tyrosine kinase)
- Cd1d1 (CD1d1 antigen)
- Cd22 (CD22 antigen)
- Fasl (Fas ligand)
- Foxp3 (forkhead box P3)
- Gata1 (GATA binding protein 1)
- Havcr1 (hepatitis A virus cellular receptor 1)
- HLA-DQB1
- Ikzf3 (IKAROS family zinc finger 3)
- Il4 (interleukin 4)
- Lcp2 (lymphocyte cytosolic protein 2)
- Ltc4s (leukotriene C4 synthase)
- Mpg (N-methylpurine-DNA glycosylase)
- Mpz (myelin protein zero)
- Nfkb2 (nuclear factor of kappa light polypeptide gene enhancer in B cells 2, p49/p100)
- Nfkbia (nuclear factor of kappa light polypeptide gene enhancer in B cells inhibitor, alpha)
- Padi2 (peptidyl arginine deiminase, type II)
- Ptpn22 (protein tyrosine phosphatase, non-receptor type 22 (lymphoid))
- Ptpn6 (protein tyrosine phosphatase, non-receptor type 6)
- Rag1 (recombination activating 1)
- Rasgrp1 (RAS guanyl releasing protein 1)
- Siglecg (sialic acid binding Ig-like lectin G)
- Tnf (tumor necrosis factor)
- Trim21 (tripartite motif-containing 21)
- Xcl1 (chemokine (C motif) ligand 1)

Set: MP:0001844 autoimmune response
